betaine-homocysteine S-methyltransferase activity
Drosophila melanogaster, Gene Ontology annotations

Catalysis of the reaction: L-homocysteine + glycine betaine = N,N-dimethylglycine + L-methionine.

Identifier: GO:0047150
Parent terms: is a S-methyltransferase activity
Aspect: molecular function
Evidence codes: IEA electronic annotation; ISS sequence or structural similarity

Genes annotated directly (2):
- Bhmt (Betaine-homocysteine S-methyltransferase): enables, IEA; ISS; ISS PMID:37298625
- CG10621 (uncharacterized protein): enables, ISS
